autosomal dominant nonsyndromic deafness 68
Homo sapiens, Alliance of Genome Resources disease annotations

An autosomal dominant nonsyndromic deafness that has material basis in mutation in the HOMER2 gene on chromosome 15q25.

Identifier: DOID:0110589
Synonyms: autosomal dominant deafness 68; AUTOSOMAL DOMINANT NONSYNDROMIC HEARING LOSS 68; DFNA68; HOMER2-related condition
Parent terms: is a autosomal dominant nonsyndromic deafness
Evidence codes: IAGP association of genotype and phenotype

Associated genes (1):
- HOMER2 (homer scaffold protein 2): implicated, IAGP
